Balaenoptera acutorostrata: curated Gene Ontology annotations
Source: UniProt-GOA
Evidence codes: ISS sequence or structural similarity

G protein-coupled receptor signaling pathway (biological process, GO:0007186)
- CGA (Glycoprotein hormones alpha chain): involved in, ISS

estrogen metabolic process (biological process, GO:0008210)
- CYP1A2 (Cytochrome P450 1A2): involved in, ISS
- CYP1A1 (Cytochrome P450 1A1): involved in, ISS

positive regulation of steroid biosynthetic process (biological process, GO:0010893)
- CGA: involved in, ISS

regulation of signaling receptor activity (biological process, GO:0010469)
- CGA: involved in, ISS

removal of superoxide radicals (biological process, GO:0019430)
- MB (Myoglobin): involved in, ISS

response to insulin (biological process, GO:0032868)
- LEP (Leptin): involved in, ISS

retinol metabolic process (biological process, GO:0042572)
- CYP1A2: involved in, ISS
- CYP1A1: involved in, ISS

cytoplasm (cellular component, GO:0005737)
- CYP1A1: located in, ISS
- CRYAA (Alpha-crystallin A chain): located in, ISS
- SRY (Sex-determining region Y protein): located in, ISS

endoplasmic reticulum membrane (cellular component, GO:0005789)
- CYP1A2: located in, ISS
- CYP1A1: located in, ISS

extracellular region (cellular component, GO:0005576)
- CGA: located in, ISS

follicle-stimulating hormone complex (cellular component, GO:0016914)
- CGA: part of, ISS

mitochondrial inner membrane (cellular component, GO:0005743)
- CYP1A1: located in, ISS
- MT-CYB (Cytochrome b): located in, ISS

nuclear speck (cellular component, GO:0016607)
- SRY: located in, ISS

nucleus (cellular component, GO:0005634)
- CRYAA: located in, ISS
- SRY: located in, ISS

sarcoplasm (cellular component, GO:0016528)
- MB: located in, ISS

Hsp70 protein binding (molecular function, GO:0030544)
- CYP1A1: enables, ISS

Hsp90 protein binding (molecular function, GO:0051879)
- CYP1A1: enables, ISS

estrogen 16-alpha-hydroxylase activity (molecular function, GO:0101020)
- CYP1A2: enables, ISS
- CYP1A1: enables, ISS

estrogen 2-hydroxylase activity (molecular function, GO:0101021)
- CYP1A2: enables, ISS
- CYP1A1: enables, ISS

follicle-stimulating hormone activity (molecular function, GO:0016913)
- CGA: enables, ISS

heme binding (molecular function, GO:0020037)
- CYP1A2: enables, ISS

nitrite reductase activity (molecular function, GO:0098809)
- MB: enables, ISS

oxidoreductase activity, acting on paired donors, with incorporation or reduction of molecular oxygen, reduced flavin or flavoprotein as one donor, and incorporation of one atom of oxygen (molecular function, GO:0016712)
- CYP1A2: enables, ISS
- CYP1A1: enables, ISS

oxygen carrier activity (molecular function, GO:0005344)
- MB: enables, ISS

peroxidase activity (molecular function, GO:0004601)
- MB: enables, ISS
